asperthecin metabolic process
Aspergillus nidulans FGSC A4, Gene Ontology annotations

The chemical reactions and pathways involving asperthecin, an anthraquinone pigment obtained from the mould Aspergillus nidulans.

Identifier: GO:0036182
Synonyms: asperthecin metabolism
Parent terms: is a phenol-containing compound metabolic process; is a secondary metabolic process; is a ketone metabolic process
Child terms with annotated genes: asperthecin biosynthetic process (6)
Aspect: biological process
Evidence codes: IMP mutant phenotype

Genes annotated directly (1):
- sumO (SUMO family protein SMT3): acts upstream of or within, IMP PMID:18978088

Further genes annotated to more specific terms (6):
aflR, aptA, aptB, aptC, napA, rsmA
